# intracellularly phosphatidylinositol-3,5-bisphosphate-gated monatomic cation channel activity

Organism: Drosophila melanogaster
Source: Gene Ontology annotations
Aspect: molecular function
Evidence codes: IDA direct assay

Enables the transmembrane transfer of cations by a channel that opens when phosphatidylinositol-3,5-bisphosphate has been bound by the channel complex or one of its constituent parts.

Genes annotated directly (1):
- Trpm (Transient receptor potential cation channel, subfamily M): enables, IDA PMID:24375408

Identifier: GO:0097682
Synonyms: intracellular phosphatidylinositol-3,5-bisphosphate-sensitive monatomic cation channel activity
Parent terms: is a intracellularly ligand-gated monoatomic ion channel activity; is a ligand-gated monoatomic cation channel activity
